Organism: Rattus norvegicus
Source: Alliance of Genome Resources disease annotations
Evidence codes: IEA electronic annotation

Associated genes (1):
- Cyb5a (cytochrome b5 type A): implicated via orthology, IEA based on CYB5A (Hsa)

Disease: methemoglobinemia and ambiguous genitalia
A disorder of sexual development characterized by severely reduced 17,20-lyase activity of CYP17A1, sex steroid deficiency with no deficiency in glucocorticoid and mineralocorticoid reserves, absent or disturbed pubertal development, and mild to severe methemoglobinemia that has material basis in homozygous or compound heterozygous mutation in the CYB5A gene on chromosome 18q22.3.
Identifier: DOID:0112316
Synonyms: CYB5A-related condition; METAG; methemoglobinemia due to deficiency of cytochrome B5; methemoglobinemia type IV; pure isolated 17,20-lyase deficiency
Parent terms: is a autosomal recessive disease; is a methemoglobinemia; is a disorder of sexual development
